Pura
Mus musculus, miEAA, miRTarBase mature

microRNAs (5):
- mmu-miR-297a-5p
- mmu-miR-466d-5p
- mmu-miR-466i-5p
- mmu-miR-466k
- mmu-miR-466l-5p
